# ZIRAM

Organism: Homo sapiens
Source: DSigDB
Evidence: PubChem bioassay activity

Targets (15):
- KCNH2 (potassium voltage-gated channel subfamily H member 2): Potency 22.3872 uM
- TP53 (tumor protein p53): Potency 15.8489 uM
- NR1H4 (nuclear receptor subfamily 1 group H member 4)
- ALOX15 (arachidonate 15-lipoxygenase): Potency 3.1623 uM
- PPARD (peroxisome proliferator activated receptor delta): Potency 0.3378 uM; Ratio Potency (uM) 43.5718 uM
- ALDH1A1 (aldehyde dehydrogenase 1 family member A1): Potency 2.8184 uM
- PPARG (peroxisome proliferator activated receptor gamma): Ratio Potency (uM) 11.7275 uM
- CYP19A1 (cytochrome P450 family 19 subfamily A member 1): Potency 0.0596 uM; Potency 0.2429 uM
- NR1I2 (nuclear receptor subfamily 1 group I member 2): Potency 31.6228 uM
- AR (androgen receptor): Potency 0.6845 uM; AR Potency (uM) 0.966884 uM; Potency 33.4915 uM
- THRB (thyroid hormone receptor beta): Potency 8.9125 uM
- MAPK1 (mitogen-activated protein kinase 1): Potency 31.6228 uM
- HSPB1 (heat shock protein family B (small) member 1): Ratio Potency (uM) 0.0239145 uM; Ratio Potency (uM) 3.38225 uM
- ESR1 (estrogen receptor 1): Potency 4.3572 uM; Potency 7.5624 uM; Ratio Potency (uM) 23.8911 uM; Potency 28.1838 uM
- VDR (vitamin D receptor): Potency 10.0 uM
